# cellular response to lipid

Organism: Homo sapiens
Source: Harmonizome dataset GO Biological Process Annotations 2025
Set type: biological process
Association: gene-biological process associations from curated gene annotations
Measurement: association by literature curation

Any process that results in a change in state or activity of a cell (in terms of movement, secretion, enzyme production, gene expression, etc.) as a result of a lipid stimulus. (Gene Ontology, GO_0071396)

Genes (235):
LPL, ADAM15, CRHBP, KAT5, STRA8, IL38, SLC5A5, MYD88, IL18, AXL, ACOD1, HSPA1A, GPBAR1, PAX2, CXCL6, INSIG1, ATP1A4, GSK3B, CD86, RHOA, HSPA8, ESR2, PLAA, MEIOSIN, CCL27,
MAPK8, IRGM, ABL2, CDC73, POU4F1, GSTP1, CCR5, SELENOS, AKR1C3, NRIP1, PRKCD, RAMP3, PDK4, NDUFA2, WNT3, NLRP3, ROCK2, PPBP, CTSG, RUVBL2, NCOA3, DEFA1, ATP1A2, NKX3-1, WNT5A,
TNFAIP3, AREG, MMP3, IL1B, LBP, IL36B, BRINP1, PTK2B, GBP2, TFPI, NUGGC, NR1H4, BRINP2, FZD4, SERPINE1, NCOA4, FFAR3, WNT8B, WNT11, PABPN1, CD80, CHMP5, CTR9, CXCL10, CARD16,
MMP9, PTK6, DEFB104A, DEFA5, PLCG2, EGFR, POU4F2, HMGB1, EPHA3, LCOR, CCDC62, ANKRD1, IL36RN, GFI1, PAF1, MEF2C, WNT5B, WNT10B, MGST1, CD68, PF4, CCL28, SOX9, TICAM1, TLR4,
SBNO2, ATP1A3, OR51E2, PDCD4, ADTRP, ADCY5, BCL10, AHR, STAP1, DAB2IP, LDOC1, ATM, CD274, VIM, SNW1, TNFSF4, MGARP, MMP8, ESR1, PDE4B, CREB1, CXCL8, PDK3, NR1H3, GPER1,
NR1D1, WNT9B, ADCY1, NDUFA13, URI1, LILRB2, SSTR1, IL37, FES, TWF2, PF4V1, UCP1, RORB, IL6, MYOG, WNT7B, ZNF703, CASP7, TNIP3, CXCL13, SPHK2, HTRA2, NFKBIL1, CXCL9, PID1,
ZNF35, NLRP7, ADCY6, CD180, ADCY8, TMED7-TICAM2, ATL1, HSPA1B, GIT1, CXXC1, FCAR, TNFRSF1B, SHPK, MIMS2, NOD2, RELA, GPLD1, GNAI1, DEFA4, FZD7, XBP1, CASP1, RORC, CFTR, SFRP1,
MYOD1, TNIP2, MINDY4, IL1A, PPM1E, NR3C1, TESC, IL36G, MAPK14, KCNK4, PDCD1LG2, ADCY2, SSTR2, RORA, TNIP1, TBX1, TRAF6, WNT3A, CXCL5, IL36A, HMGB2, CCL2, TREM2, DEFA3, BRINP3,
BPI, PYCARD, IRS1, MAP4K1, ZFP36, WNT9A, LILRB1, PTK7, UPF1, RET, MSN, CX3CR1, TRIM41, LY96, SYK, MBD4, NFKBIB, IL10, DEFA6, ABCB4, ADAM9, UBE2L3, B2M, FZD10, RARA,
FFAR2, CACTIN, WNT2, LYN, H2AZ1, NFKB1, LTK, DGKQ, WNT6, ZC3H12A

Link: http://amigo.geneontology.org/amigo/term/GO:0071396
